cadherin binding
Homo sapiens, Harmonizome dataset GO Molecular Function Annotations 2023

Interacting selectively and non-covalently with cadherin, a type I membrane protein involved in cell adhesion. (Gene Ontology, GO_0045296)

Link: http://amigo.geneontology.org/amigo/term/GO:0045296
Set type: molecular function
Association: gene-molecular function associations from curated gene annotations
Measurement: association by literature curation

Genes (320):
PAK6, USP8, PCDHGB4, CDH13, HSPA8, KTN1, UBAP2, YWHAB, PPP1R13L, SNX9, TLN1, BAIAP2, RPL29, ASAP1, STAT1, MRTFB, SND1, GLOD4, PUF60, ZC3H15, ANXA1, MACF1, PKM, RPL15, RAN,
GCN1, H1-10, FYN, CTNND2, FLNB, VCL, LYPLA2, CKAP5, PDXDC1, PACSIN2, RSL1D1, GIGYF2, EPS15, NOTCH3, EPCAM, CHAF1B, VASN, PRDX6, SRC, PTPN1, RPL14, GAPVD1, STK24, CDH2, PPFIBP1,
CAPZA1, EGFR, CDH18, LIMA1, EZR, VASP, LDHA, SPTAN1, CDH15, BZW1, DNAJB1, KRT18, EIF4G2, PCMT1, CLINT1, PDLIM5, SNX5, EMD, SF3B4, SPTBN1, CHMP4A, CDK5R1, TRPC4, EIF4H, EIF5,
ARHGAP18, AHNAK, DIAPH3, ACVR1, NHERF2, PICALM, NCK1, LRRFIP1, DBNL, PKP4, STXBP6, SEPTIN7, PSMB6, CDH26, PTPRT, SEPTIN9, WASF2, CCL13, PTPRM, SPTBN2, YWHAZ, USO1, SH3GL1, EIF2S1, S100P,
PTPRO, CIP2A, RPS2, CEMIP2, DAB2IP, CCT8, SEPTIN2, PKP3, PSEN1, ALDOA, RAB11B, PKP1, JUP, CHMP5, VAPB, TMOD3, HSP90AB1, CAPZB, CTNNA1, ABI1, PARK7, EPS15L1, CNOT12, RAB10, TMPO,
STK38, OLA1, GIPC1, CSNK1D, PI4KA, PPL, CTNNB1, CDH9, UBFD1, ITGB1, EXOC3, HCFC1, PAK2, DCHS1, RPL34, CDH1, ARVCF, ITGA6, IDH1, CNN3, KLC2, CORO1B, MRE11, TJP2, FSCN1,
PTPRB, YKT6, PHLDB2, TWF2, PKP2, PTPN11, TRIM29, EVPL, RPS26, BZW2, MICALL1, DLG1, STX5, TES, CRKL, RACK1, COBLL1, APC, CTNND1, FLNA, EPN2, PRDX1, EEF1G, ABCF3, CDH10,
RUVBL1, SWAP70, SNX2, FMNL2, CDHR3, CDH6, LARP1, RPL23A, CCNB2, H3C1, MAPRE1, FASN, CDH7, GPRC5A, LAD1, SHTN1, CCS, SNX1, PTPRJ, TAGLN2, CDH4, CHMP2B, EHD1, HSPA1A, CAPG,
PLEC, CDH17, YWHAE, KDR, ARGLU1, NIBAN2, LRRC59, SCRIB, BMPR2, ESYT2, HSPA5, CLIC1, GOLGA2, VAPA, ARFIP2, PLIN3, RANGAP1, CALD1, TRIM25, DDX3X, CGN, SERBP1, PLCB3, FXYD5, PFKP,
PAICS, ANK3, CTNNA3, CAST, PTPRH, CDH11, RPL6, PPP1CA, SH3GLB2, LASP1, ARHGEF16, MPRIP, HDLBP, CDH3, BSG, RPL24, CC2D1A, PROM1, PFN1, PDLIM1, ZC3HAV1, GOLGA3, DOCK9, TWF1, S100A11,
EIF3E, CD46, SFN, RAB1A, MARK2, HNRNPK, NOP56, EEF1D, TJP1, DHX29, DDX6, ENO1, MB21D2, CD2AP, IST1, DBN1, CTTN, EPS8L1, CDH5, BAIAP2L1, F11R, RDX, OLFM4, ERC1, TBC1D2,
BAG3, EPHA2, PAK4, EHD4, NUDC, TBC1D10A, RARS1, PARVA, RPL7A, EPS8L2, CNN2, SH3GLB1, NUMB, ANXA2, CTNNA2, FNBP1L, MYH9, ARHGAP1, KIF5B, P2RX4, UNC45A, RTN4, AHSA1, ANLN, EFHD2,
SLC3A2, CDH23, CDH12, EIF2S3, PKN2, MYO1B, EEF2, ATXN2L, PCBP1, TXNDC9, PPME1, NDRG1, CDC42EP1, ADD1, CDH22, CBL, CDH8, RANBP1, IQGAP1, ATIC
